# GO0071345 cellular response to cytokine stimulus

Organism: Homo sapiens
Source: miEAA, miRWalk GO mature

microRNAs (17):
- hsa-let-7d-5p
- hsa-let-7f-5p
- hsa-let-7g-5p
- hsa-let-7i-5p
- hsa-miR-1-3p
- hsa-miR-150-5p
- hsa-miR-16-5p
- hsa-miR-193b-3p
- hsa-miR-196a-5p
- hsa-miR-197-3p
- hsa-miR-25-3p
- hsa-miR-26b-5p
- hsa-miR-335-5p
- hsa-miR-375-3p
- hsa-miR-423-3p
- hsa-miR-92a-3p
- hsa-miR-98-5p
